microRNA set: cytoplasmic periphery of the nuclear pore complex (GO:1990723)
Species: Mus musculus
Database: miEAA, GO Annotations indirect mature

microRNAs (8):
mmu-miR-17-5p, mmu-miR-290a-5p, mmu-miR-292a-5p, mmu-miR-3084-3p, mmu-miR-3087-3p, mmu-miR-3110-5p, mmu-miR-3470a, mmu-miR-5125
